Gene list: Communicating Hydrocephalus
Species: Homo sapiens
Database: Enrichr library GeDiPNet 2023
Set type: genes associated with a disease
Resource: http://gedipnet.bicnirrh.res.in/

Genes (20):
ZBTB24 SIN3A P4HB DNAI1 DNMT3B THAS CCDC88C IFT122 SEC24D CDCA7 MTOR SKI PTEN HYDIN MPDZ SLC2A1 CRPPA CCND2 FBN1 HELLS
